TPK1 (Saccharomyces cerevisiae): relations recorded in curated interaction databases

TPK1 interacts with ARL1 (BioGRID) [PMID 16319894]; AZF1 (BioGRID) [PMID 16319894]; CCR4 (BioGRID) [PMID 29158339]; CDC20 (BioGRID) [PMID 14743219]; CDC21 (BioGRID) [PMID 16319894]; CDC25 (BioGRID) [PMID 16751660, 19364808, 21457714]; CWC25 (BioGRID) [PMID 16319894]; DIA1 (BioGRID) [PMID 16319894]; DPH2 (BioGRID) [PMID 16319894]; EDC3 (BioGRID) [PMID 16319894]; ELF1 (BioGRID) [PMID 16319894]; HAS1 (BioGRID) [PMID 16319894]; LEO1 (BioGRID) [PMID 16319894]; MAF1 (IntAct/BioGRID) [PMID 17005718, 22810236]; MCM3 (BioGRID) [PMID 16319894]; MGA1 (BioGRID) [PMID 16319894]; MPD1 (BioGRID) [PMID 16319894]; NAB2 (BioGRID) [PMID 19840948]; NOB1 (BioGRID) [PMID 16319894]; NOP53 (BioGRID) [PMID 16319894]; ORM1 (BioGRID) [PMID 16319894]; ORM2 (BioGRID) [PMID 16319894]; PEF1 (BioGRID) [PMID 16319894]; PGM1 (BioGRID) [PMID 16319894]; PKP2 (BioGRID) [PMID 16319894].
TPK1 interacts with PTH2 (BioGRID) [PMID 16319894]; RMD1 (BioGRID) [PMID 16319894]; RNY1 (BioGRID) [PMID 16319894]; RPN2 (BioGRID) [PMID 16319894]; RRP15 (BioGRID) [PMID 16319894]; SSA1 (IntAct) [PMID 19536198]; SSA2 (IntAct) [PMID 16429126, 19536198]; SYF2 (BioGRID) [PMID 16319894]; TCP1 (IntAct/BioGRID) [PMID 11805837]; TRM1 (BioGRID) [PMID 16319894].